Organism: Homo sapiens
Source: MSigDB 2026.2.Hs, GO molecular function

Members (5):
BRD2 BRD7 DPF2 SETDB1 ZMYND8

Gene list: GOMF_HISTONE_H3K14AC_READER_ACTIVITY
histone H3K14ac reader activity
Exact source: GO:0140015
